Organism: Homo sapiens
Source: Harmonizome dataset GO Molecular Function Annotations 2015
Set type: molecular function

Genes (9):
- CFTR (CF transmembrane conductance regulator)
- STX1A (syntaxin 1A)
- STX7 (syntaxin 7)
- STX8 (syntaxin 8)
- VAMP8 (vesicle associated membrane protein 8)
- VTI1B (vesicle transport through interaction with t-SNAREs 1B)
- WNK1 (WNK lysine deficient protein kinase 1)
- WNK3 (WNK lysine deficient protein kinase 3)
- WNK4 (WNK lysine deficient protein kinase 4)

Set: chloride channel inhibitor activity
Stops, prevents, or reduces the activity of a chloride channel. (Gene Ontology, GO_0019869)
Link: http://amigo.geneontology.org/amigo/term/GO:0019869
